Tityus bahiensis: curated Gene Ontology annotations
Source: UniProt-GOA
Evidence codes: EXP inferred from experiment; IDA direct assay; TAS traceable author statement

venom-mediated disruption of extracellular matrix in another organism (biological process, GO:0044523)
- A0A0C9RFM5 (Hyaluronidase TbHYAL-1): involved in, TAS PMID:31207348
- A0A0C9QKT6 (Hyaluronidase TbHYAL2): involved in, TAS PMID:31207348

extracellular region (cellular component, GO:0005576)
- A0A0C9RFM5: located in, IDA PMID:31207348
- A0A0C9QKT6: located in, IDA PMID:31207348
- P56608 (Toxin Tb3): located in, EXP PMID:8611151

hyaluronoglucuronidase activity (molecular function, GO:0033906)
- A0A0C9RFM5: enables, IDA PMID:31207348
- A0A0C9QKT6: enables, IDA PMID:31207348
